Transcription factor: Pura (purine rich element binding protein A)
Species: Mus musculus
Database: DoRothEA, low-confidence levels D and E
Confidence scale: A (highest, curated) to E (lowest, predicted from motifs or co-expression)

Confidence E, negative mode of regulation (3):
Ar, Fas, Pcna

Confidence E, positive mode of regulation (438):
Zfp647 Mrpl42 Frs2 Sgms1 Man1a2 Gxylt1 Ubp1 Arl10 Klhl28 Yipf6 Fam149b Tdpoz9 Hook3 Alms1 Chic1 Fzd3 Cpne3 Rbbp5 Cilk1 Lrp6 Med21 Nfat5 Dnajb14 Zbtb33 Lmbrd2
Zfp780b Bltp1 Ncoa6 Ankrd27 Stag1 Mblac2 Bicral Aktip Nek7 Ddx6 Cand1 Pabir1 Tdpoz2 Usp37 Marf1 Msl2 Kif27 Dipk2a Snx13 Rnf214 Lnpep Tdpoz7 Klhl9 Gtf2i Tcaf1
Dnajc24 Cul5 Spin1 Tmem106b Gkap1 Acvr2b Hps3 Lcorl Pcdhga2 Nedd1 Cdc73 Fmr1 Rbl2 Appbp2 Zc3h14 Exoc5 Ccp110 Cyp2u1 Phf3 Rpap2 Zdhhc20 Usf3 Mid2 Creb1 Sos1
Spopfm1 Zbtb41 Tdpoz6 Sertad2 Phc3 Rpe Peg3 Zzz3 Pum2 Smarca5 Lsm14a Rabgap1 Socs5 Hacd2 Dync1li2 Bod1l Psip1 Kmt2c Bhlhb9 Clock Rbm12b2 Fam199x Btbd7 Rabl3 Spopl
Zfp770 Hp1bp3 Nr3c1 Numb Smim13 Kbtbd6 Ubqln2 Amer1 Rab11fip2 Rest Trmt1l Spast Mib1 Rfc1 Lmbr1 Traf6 Rab3gap1 Fxr1 Appl1 Topors Pbrm1 Zbtb44 Ubn2 B230219D22Rik Kbtbd7
Skic3 Atp11b Setd2 Smad2 Fer Zfp24 Zfp39 Zfp654 Pik3r4 Atf1 Ttc33 Ryk Tmod2 Ptgr3 Uhmk1 Bbx Dpy19l4 Uchl5 Pds5a Strn Yipf4 Purb Cggbp1 Git2 Zfp790
Ube3a Zfp280d Naa30 Tdpoz1 Zhx1 Pcmtd1 Nhlrc2 Stx17 Zfp623 Asxl2 Dcaf17 Aebp2 Atm Dock7 Fam168a Mob1a Trp53bp1 Mpdz Ppig Qser1 Camsap2 Lzic Heatr5a Kif3a Stau2
Dnal1 Clcc1 Tdpoz3 Bag4 Arnt Shprh Rnf111 Mtnap1 Epc2 Tshz1 Gdap2 Gucy1b1 Ep300 Map9 Stag2 Nf1 Rab33b Ago1 Atp7a Fam8a1 Mbd5 Fan1 Utp14a Vgll4 Gmcl1
Miga1 Usp34 Rdx Cog5 Zbtb11 Cep104 Scamp1 Zfp62 Ppp1r3d Kidins220 Hus1 Ppp2r5e Mfap3 Rb1 Phf2 Smarca2 AW549877 Ash1l Tcf12 Sacm1l Lca5 Trim44 Plekhm3 Lancl1 Atf7ip
Nsd3 Prepl Exd2 Api5 Brd10 Phip Stx7 Syde2 Arl5a Chml Dcaf7 Zdhhc2 Mphosph8 Ro60 Cdkn2aip Map3k4 Utp14b Washc4 Erbb2 Xiap Ctcf Rbm12b1 Bbs7 Armcx3 Gtf2a1
Rnf38 Abi2 Gpatch11 Atf2 Capn7 Slain2 Zbtb37 Ric8b Synj2bp Efcab14 Lrrc58 Septin7 Usp28 Thap1 Togaram1 Polk Bicd2 Ankib1 Ttbk2 Wdr47 Supt20 Gab1 Fbxl4 Casp8ap2 Slc25a30
Scaf11 Ankrd50 Ints8 Nek4 Rnf20 Zeb2 Zfp148 Nbeal1 Myo9a Crbn Bdp1 Cnot4 Alg10 Zfyve9 Pkn2 Spopfm3 Tdpoz4 Atxn2 Krit1 Ankrd40 Ptar1 Emsy Snx27 Igip Lgr4
Upf2 Atrx Zfp78 Zbtb10 Klhl7 Zbtb1 Dnajc13 Trim23 Baz1b Zfp260 Rprd2 Golm2 Lyst Snrnp48 Wdr7 Nudt21 Cep295 Eif2ak2 Fam20b Meaf6 Rsf1 Chm Stxbp4 Nin Mrps30
Lyrm7 Ncor1 Cep97 Dcaf10 Zfp322a Ggcx Gabpa Tnpo1 Mtx3 Vezf1 Apool Bmi1 Ralbp1 Rchy1 Rbm41 Aggf1 Dbt AI597479 Ncoa2 Zfp14 Herc3 Rock2 Pcdhgb6 Taok1 Arhgap5
Tdpoz5 Smad5 Zbtb38 Cog6 Trip11 Crkl Wdfy3 Helz Slc30a4 Brd3 Zfp644 Mga Tgoln1 Ice2 Exoc2 Cbl Fgfr1op2 Bbs10 Trpm7 Bptf Rbm18 Napepld Sp4 Lysmd3 1110004F10Rik
Thap2 Ipo8 Rsrc1 Nek9 Atf7 Lclat1 Vps13c Zfr Ercc6 Spopfm2 Phf6 Nipbl Dnajc21 Kansl1l Pcnx4 Rab3gap2 Cdk6 Wdr82 Cpsf6 Dennd4c Lats1 Akap11 Secisbp2l Rnf169 Mier3
Snapc3 Gcc2 Tdpoz8 Arl14ep Zmynd11 Ankrd17 Zbtb26 Aftph Lig4 Zfp318 Ppp4r3b Zfp664 Zscan20 Rad21 Gopc Rab23 Pcm1 Klhl20 Tab2 Plpbp Ankrd46 Fam98b Fbxo11 Mindy2 Cdkl5
Trim32 Slc25a53 Arsk Atxn7l3b Nedd4 Wasl Papolg Thumpd1 Xpo7 Caprin1 Uso1 Tcea1 Cert1
